epithelial cell-cell adhesion
Canis lupus familiaris, Gene Ontology annotations

The attachment of an epithelial cell to another epithelial cell via adhesion molecules.

Identifier: GO:0090136
Parent terms: is a cell-cell adhesion
Child terms with annotated genes: endothelial cell-cell adhesion (1); melanocyte adhesion (1)
Aspect: biological process
Evidence codes: IBA biological aspect of ancestor; IEA electronic annotation; ISS sequence or structural similarity

Genes annotated directly (5):
- POPDC3 (popeye domain cAMP effector 3): involved in, IBA
- POPDC1 (popeye domain cAMP effector 1): involved in, IBA; IEA
- DSG1 (desmoglein 1): involved in, IEA; ISS
- PLEKHA7 (pleckstrin homology domain containing A7): involved in, IBA; IEA
- POPDC2 (popeye domain cAMP effector 2): involved in, IBA

Genes annotated directly: involved in, IEA (6):
CAMSAP3 DSC2 ITGB5 PKP3 SERPINB8 VCL

Further genes annotated to more specific terms (2):
- THBS4 (thrombospondin 4)
- KIT (KIT proto-oncogene, receptor tyrosine kinase)
